cellular response to prostaglandin E stimulus
Mus musculus, Gene Ontology annotations

Any process that results in a change in state or activity of a cell (in terms of movement, secretion, enzyme production, gene expression, etc.) as a result of a prostagladin E stimulus.

Identifier: GO:0071380
Parent terms: is a response to prostaglandin E; is a cellular response to prostaglandin stimulus; is a cellular response to alcohol; is a cellular response to ketone
Aspect: biological process
Evidence codes: IBA biological aspect of ancestor; IDA direct assay; IEA electronic annotation; IGI genetic interaction; IMP mutant phenotype; ISO sequence orthology; ISS sequence or structural similarity

Genes annotated directly (15):
- Acaca (acetyl-Coenzyme A carboxylase alpha): acts upstream of or within, IDA PMID:23479225
- Akap8 (A kinase anchor protein 8): involved in, IMP PMID:19531803
- Akt1 (Akt serine/threonine kinase 1): acts upstream of or within, IDA PMID:23479225
- Ccl19 (C-C motif chemokine ligand 19): involved in, ISS; ISO
- Ccl21a (C-C motif chemokine ligand 21 (serine)): involved in, ISS; ISO
- Ccr7 (C-C motif chemokine receptor 7): involved in, IEA; ISO
- P2ry4 (pyrimidinergic receptor P2Y, G-protein coupled, 4): acts upstream of or within, IDA PMID:23479225
- P2ry6 (pyrimidinergic receptor P2Y, G-protein coupled, 6): acts upstream of or within, IDA PMID:23479225
- Prkaa1 (protein kinase, AMP-activated, alpha 1 catalytic subunit): acts upstream of or within, IGI with Prkaa2 PMID:23479225 | involved in, IEA
- Prkaa2 (protein kinase, AMP-activated, alpha 2 catalytic subunit): acts upstream of or within, IGI with Prkaa1 PMID:23479225 | involved in, IEA
- Prkce (protein kinase C, epsilon): acts upstream of or within, IDA PMID:23479225
- Ptger2 (prostaglandin E receptor 2 (subtype EP2)): involved in, IDA PMID:18403039; IBA
- Ptger4 (prostaglandin E receptor 4 (subtype EP4)): involved in, IBA; ISO
- Sfrp1 (secreted frizzled-related protein 1): involved in, IEA
- Tnfsf4 (tumor necrosis factor (ligand) superfamily, member 4): involved in, ISS; ISO

Genes annotated directly: involved in, ISO (4):
Gnas, Ccl21b, Ptger3, Adcy6
